Disease: premature ejaculation
Species: Drosophila melanogaster
Database: Alliance of Genome Resources disease annotations
Description: The emission of SEMEN and seminal fluid during the act of preparation for sexual intercourse, i.e. before there is penetration, or shortly after penetration.
Identifier: DOID:13709
Synonyms: Ejaculatio Praecox; Premature Ejaculations
Parent terms: is a psychosexual disorder; is a sexual dysfunction
Evidence codes: IEA electronic annotation

Associated genes (1):
- Trhn (Tryptophan hydroxylase neuronal): marker via orthology, IEA based on Tph2 (Rno)
